Organism: Bos taurus
Source: Gene Ontology annotations
Aspect: biological process
Evidence codes: IEA electronic annotation; ISS sequence or structural similarity

Genes annotated directly (3):
- DSG1 (desmoglein 1): involved in, ISS
- DSC1 (desmocollin 1): involved in, ISS
- IL18 (interleukin 18): involved in, ISS

Genes annotated directly: involved in, IEA (12):
- ALOX12 (arachidonate 12-lipoxygenase, 12S type)
- ALOX12B (arachidonate 12-lipoxygenase, 12R type)
- ALOXE3 (arachidonate lipoxygenase 3)
- CLDN4 (claudin 4)
- FA2H (fatty acid 2-hydroxylase)
- HDAC3 (histone deacetylase 3)
- KDF1 (keratinocyte differentiation factor 1)
- KLF4 (KLF transcription factor 4)
- LSR (lipolysis stimulated lipoprotein receptor)
- NFKBIZ (NFKB inhibitor zeta)
- PNPLA1 (patatin like phospholipase domain containing 1)
- TP63 (tumor protein p63)

Genes annotated directly: involved in, ISS; IEA (4):
CLDN1, CYSRT1, SFN, TMEM79

GO term: establishment of skin barrier
Establishment of the epithelial barrier, the functional barrier in the skin that limits its permeability.
Identifier: GO:0061436
Parent terms: is a skin epidermis development
